# CTCFL (CCCTC-binding factor like) (part 4 of 4)

Organism: Homo sapiens
Source: TFLink, small- and large-scale evidence

Targets, continued:
SLC9B2, DNAJB13, TTL, SCN8A, PTPRJ, TTC31, ADAP2, CES2, C8orf44, NSMCE1, RSL24D1, RBM19, ZBTB44, TPST1, BIN3, RPL8, PLEKHB1, F2RL3, GALK2, TRBJ2-4, HSPA1B, TOB2, TTPA, SCN9A, VAMP8,
ATG16L2, RRAS2, REXO2, ATG10, MEIOB, BCL2L11, FNDC1, ZNF77, ATF5, MAP6, EBF3, PARPBP, TLR5, GH2, NUP62, DUS2, FAM221A, KCTD2, TMEM87B, TRIM33, LURAP1L, GNA11, SLC6A2, TNRC6A, LINGO1,
C20orf96, NEDD1, LRRC23, IPO13, SLC35B3, CACNG7, CHST10, PWP1, LOC400499, TOM1L2, SMIM39, TTPAL, APPL1, ZSCAN25, NECTIN3, ATP5F1B, KIN, CNTN5, SLIT3, SLC11A2, PRSS35, TPGS1, TIMM23, SLC25A37, PRPF19,
SERPINE1, GRK4, DNAJC19, ZSCAN20, RBM39, DNAJC17, LRRC14, SLC9A5, TTC16, GRM6, TMEM116, TUBB3, RGP1, RHOH, NDUFS7, RPN2, PUS7L, DTWD2, ZFYVE27, RNF121, ADCYAP1, SMAD4, MRPL21, SLC26A1, ELMOD1,
MLKL, HSBP1L1, SCO2, PSMB9, PANK3, GTPBP1, COMMD10, ELP5, B3GNT5, AKAP12, EPHA8, DPP6, SUCLA2, CLK3, ADAM8, PRPF8, H1-10, AP1G2, PCDHA8, ENO3, SUPT4H1, GNA13, ADAR, IRF2BP2, VSNL1,
ST6GALNAC2, HSDL2, ZNF26, GLI3, LRCH3, TESC, BDH1, LRRC37B, SPO11, WDR75, ZMYND10, POLE2, IFNAR2, KDM7A, DACT2, SFSWAP, CHD9, MLF1, TEX19, GDNF, ZNF398, FNTB, FDFT1, SAC3D1, DNAAF1,
MLLT6, EMSY, RAB11A, SCARF2, OXSM, PWWP2B, VAMP4, VEPH1, DFFA, ZNHIT2, TMEM176B, GMFB, ASB18, FARP1, OAZ1, DNAAF8, ARHGAP24, VMP1, TBC1D32, MRM2, ROBO4, FANCD2, COX7A2L, PRR12, RNF126,
TCAIM, NME4, DDX60L, ZNF8, TXNL1, CHPF2, GRB14, RPS9, CHD1L, FAAH, HENMT1, OR51D1, USP47, PARP10, SARM1, RAB5A, PIMREG, DCAF1, TM2D2, TSG101, UBALD1, NPFF, ENC1, KLHL26, TEX22,
RARRES1, ZDHHC9, DHX34, PLD3, NBEA, SORT1, GOLGA5, TNFRSF12A, MAP4K2, NFATC3, ETAA1, TRIM11, SLC52A2, ITM2C, ZP3, RPL4, MAB21L4, EFNB2, MAPRE1, SRP19, NBPF3, BAK1, INAVA, SMPD1, THADA,
GLRX5, FLNA, SH3GLB1, TMX4, GSTCD, BORCS5, HSPA14, NTF3, ZFTRAF1, IFRD1, MZF1, SCARA3, MAN2A2, CHCHD4, TOM1L1, STUB1, STXBP4, DMAP1, NDC80, PBX1, VPS28, TRUB2, DHX40, ST6GALNAC6, PTMA,
CUL7, IL11RA, TMX1, SCN5A, TRABD, NLE1, ZNF280D, ATP2C2, TRPT1, AKR1D1, NHLRC4, DOCK6, ABHD4, VPS35, SOST, DNAJC30, KCNC1, HSF2BP, PMM1, RIPK4, BPHL, CHAC2, TM6SF2, BCAS4, SPR,
E2F7, MBD4, RP9, NOL4L, RICTOR, NCOA4, FARSA, LLGL2, ACTN3, USP19, ZBTB39, LRRC20, RPF1, ZNF862, AZGP1, MPIG6B, CCDC82, GRID2IP, VPS4A, SFMBT1, NUDT5, STEAP1B, PABPC4, LMTK3, NCR3LG1,
GRAMD2A, PHKB, ADGB, NOXO1, PCDH15, ST6GAL2, VPS9D1, DGKA, QDPR, EMC3, EP400, ZBTB7C, LZTR1, SSC5D, LRRC8A, TRAM1, LPCAT3, GRIN1, UBE2Z, ALG14, MMAB, CIAO3, SKI, NLRP12, MYL12B,
DNASE1L2, HABP4, PHF21B, TTC19, NCS1, ENTPD3, C1orf105, H2BC21, EFEMP2, URGCP, AKAP10, SH2B1, HBQ1, SLC26A8, CTSV, ABCB9, SMAD6, PTCHD4, TLE3, HAP1, C1orf53, MTMR2, FCHO1, NLGN2, URB1,
AGPAT5, AKNAD1, CLCF1, ACTR3, PLSCR1, TGIF2-RAB5IF, IL17D, KBTBD13, STING1, RUFY2, DDX19B, BAG2, CRAT, LRFN3, KIF7, RAB6C, FXYD7, CHRNE, PCGF6, SLC17A5, SQSTM1, USP38, ZNF721, BRD9, GPRIN1,
HHAT, IL5, ST6GALNAC5, RSPO3, HAS2, GVQW3, CYFIP2, KATNAL2, CREB1, RIDA, SRSF6, ESM1, FRS2, SMUG1, PLCD1, MEPCE, SLCO4C1, FSTL3, ENPP1, KLHL2, CMAS, DLL1, LAMB2, TUSC1, C1orf52,
NR4A1, SERPINB9, ZNF383, POLR3F, LIF, PRR23A, RAVER1, NDUFAF7, ROBO3, FKBP1B, C19orf48P, LYPLA1, COL23A1, ZBTB46, GPAT3, HELB, NRG2, MRPL53, YME1L1, MFGE8, DENND2D, EBAG9, LMTK1, ZUP1, COL9A3,
XKR9, CHCHD1, RANBP9, KAT2B, KCNQ3, ATP12A, SEC61A2, TFPT, JUN, SRRT, KIF19, CRIM1, CTU1, CTPS1, KCTD3, RHOBTB1, REST, ZNF184, C19orf12, CETN3, M6PR, EDA, DAAM2, ACSS2, RASGRP4,
C17orf100, GJB2, IRF9, ILK, PDZD9, NOXA1, PKD1, GEMIN4, DNAJC6, TIPE3, CAPN14, JRK, ADAMTS1, KIF5C, RING1, GOT2, FOXB1, RTEL1, MEIS2, SYTL1, KCNC4, PRKCE, AGBL4, HTRA1, NEURL2,
ADAM11, JPH1, ATG12, SIX5, DES, SCUBE1, WASHC5, SGMS2, ACER2, EGR3, MTCH1, ZNF488, EWSR1, CHGA, MCM10, ENDOG, JPT1, SLC43A2, C1orf210, HSD17B6, TMEM41A, GNB1L, SMG5, IL23A, UTP15,
EEF1A2, STAM2, BICRAL, PLAU, RBM48, TRIM50, NCBP1, VPS45, CCDC148, EYA3, GGA3, FAM76B, PCM1, DLX6, MYO1C, FAM53B, MTMR10, AP5M1, TFAP2E, QARS1, ENTPD4, USP18, MELTF, FASTKD4, MYCL,
TCEANC2, CNOT1, EPB41L3, CENPM, ABLIM2, SIGIRR, TRAV8-2, CKM, SCCPDH, PRMT2, CHMP2A, COL26A1, PTTG1IP, TREX1, MDC1, DHPS, RPL9, F2R, FBP1, CREG1, NGRN, PRXL2C, PCCA, TBXA2R, TSR2,
FGF14, WDR86, LEPR, BCL2L1, RAMP2, CEP83, CHCHD2, IRF8, JUND, PRRX2, ACY3, TOX2, RNF150, SLC9A3, TMEM175, BAIAP3, MTCH2, LKAAEAR1, TMEM161B, RESF1, PRICKLE3, NME1, IFNGR2, EEF1D, DBNL,
CDK20, MSANTD1, ACCS, MAP3K7CL, CAPN10, SARS2, CCNP, TRAPPC2L, ZNF804A, LIMD1, MRS2, ANKLE1, HSD17B10, LHFPL5, GCC2, GRIK4, GGN, NAA20, GPR101, MPHOSPH9, STARD3NL, SH2D4B, ZBED3, CCN3, FAM174B,
NETO2, PCSK2, RREB1, SLITRK5, C4orf46, HNRNPU, CXorf58, SOCS1, IQSEC1, IDH3A, ARHGAP44, ITIH4, ZFAND6, PCSK7, PLEKHA2, STXBP1, LPCAT4, C5AR1, SECISBP2L, WNT4, BPGM, EIF4A3, COMMD7, RRM2, EIF2B5,
TSPAN12, PIK3R5, RPS6, PELO, DDX10, MTFR2, ATF6, DAGLB, CARM1, PRCC, PTGER3, C1QTNF1, DOT1L, RFESD, GAS7, TRIP6, ATG3, WDR82, RAB3B, CAV2, KLHL5, ZNF835, FN3KRP, CENPL, NEIL1,
SPATA6, CARD9, RIC8B, ZNF292, ANKRD18A, ZNF696, KCNK1, ATP8A1, SAMD8, INIP, ANKH, ARHGAP32, BRD3, ZNF629, NBEAL1, ETV7, TC2N, ANKRD13C-DT, ANKS6, STX4, COMMD3, COL5A1, GUCD1, ZSCAN18, OR2AJ1,
ZBTB8B, SDHB, AK5, SPATA18, SQLE, HLA-DMA, TFG, CIAPIN1, XPR1, CAAP1, LCMT1, CENPBD1P, PLD6, PDE5A, SP9, TRAV2, ZNF396, TRIP10, GTF3C2, ERBB3, WARS1, TRBJ2-5, MICAL1, BTBD1, IRAK2,
RARG, PPM1K, THAP9, KHK, SWI5, CAMSAP1, GID4, NF2, FAM9C, ADAT2, PFKFB4, TAGLN, RHBDD3, FPGT, TMEM256, KDM5B, SNX29, ZNF627, ZFP2, ANKRD45, TRIM23, GEMIN6, SH2D3A, AKAP17A, RAB5C,
RNF167, C8orf34, ARNT2, SLC25A3, IST1, SRXN1, ARPC5L, CYP26B1, CTNS, DECR2, VAPB, ZFP30, S100PBP, SPATA13, AP2A1, GLT8D2, TMEM184B, BRSK2, BCCIP, GDPD5, SH3GL1, ANKRD10, PRRT4, FLCN, MRPL44,
KIZ, RPA2, GKAP1, ADCY3, ATP8B1, SAP30L, ZNF785, RBM42, LPAR3, SLC27A2, AAR2, MTLN, TRIM4, CPSF2, PIGT, NMRK1, SEC14L3, CLK4, ROBO1, HS3ST2, ELOB, DCAF6, GPC3, SP5, CRYBG3,
ZW10, CHRDL2, FBXO30, CD22, OVCA2, CENPK, ZKSCAN7, OTULIN, ADRA2C, CORO1B, GET4, SNRPA1, UBE2W, ARFGEF1, LIMK1, ZNF641, SUPT20H, ARF4, SNX4, FAM218A, UBE2E2, ZFPM1, RGS4, MFF, INTS1,
GLG1, RBBP4, GCH1, SLC12A2, CCN5, FBXO41, THBS3, ERMN, MSRB3, COL20A1, SPIDR, KCNK9, HOXA5, COPZ2, PWWP3A, BCL9L, SLC35F2, CDC42EP1, LIMS1, GATA3, AACS, EIF2S1, ACO1, TEX53, HMGN3,
FIBCD1, PRSS42P, FERMT2, CPZ, CEP63, PCDHB10, TBCCD1, FAM110A, MRPS18B, TEAD3, CFAP20DC, RETREG2, NCKIPSD, ZNF830, MAP2K1, TMEM67, LRRFIP1, LUZP1, HS3ST4, KPNA6, JMJD1C, TSTD3P, LACTB2, PLXNB2, LIN52,
LRRN4, STXBP6, NUDT6, SLC25A30, TCHP, KCNG3, G0S2, ZNF286A, KLK15, KDM6A, PALS1, TMEM147, PRXL2A, PTPN1, ASH1L, BNIP3L, VEGFB, ZNF549, AFAP1L2, KCNS1, PTGFR, XPNPEP1, PCSK5, EHBP1, KLF2,
SLC27A1, AGTR1, COX6C, ECI2, SPRED1, FLT3, TMEM201, ASDURF, RAB28, ARHGEF26, ADGRB2, TRAPPC6A, CDC42BPG, PIK3C3, ZNF550, NUP58, RPL10, DPF3, VEZF1, CERS2, RERG, CABCOCO1, PGAP6, RNF216, AP1AR,
RNF227, CEP55, ZBTB34, EEF2K, KLHDC9, LACTB, TRAF5, CSH2, EIF3D, RPL15, CYP46A1, ERCC6L, YWHAE, IFT88, TSPAN9, ATP6V1H, TMEM130, RNF208, PDE12, ZKSCAN2, MARS2, CNPPD1, PRDM11, SESN1, CXCL1,
RMI1, AGTPBP1, RPAP1, IGKV1-6, PAQR8, ITSN2, HINT3, SLC7A1, IGKV6D-41, ST8SIA2, CHMP2B, TUBGCP3, ZNF12, FBXL2, MT1H, MRAP2, INPP1, ZNF75D, CNOT12, GARIN5A, ADAMTS13, NDUFB7, C8orf33, ZNF485, TEX11,
MAML3, SEC14L1, CTBS, SYK, EIF3L, UBR3, SETD3, ALDH1A1, AKAP9, RNLS, RILPL2, IGFBP3, SNU13, PHF24, GXYLT1, INPP4A, NPHS1, NOMO3, TMEM65, ZNF391, DUSP22, CBLC, SHROOM2, TRAV8-3, DUSP1,
CELF3, TCEA3, PRSS21, SEC31B, ZSWIM4, ACSL4, ARHGEF10, SIKE1, SESN3, IDH3B, MRGPRF, LRRC10B, TSPAN15, TRGV8, SIX4, ACP3, C1GALT1, DNAH2, AP1S2, TMEM167B, PPP6R2, ARSA, MMP14, RABGEF1, EP400P1,
PMPCA, EXPH5, ERMAP, BCL2, WDR64, NT5DC2, FAM131B, CBLN3, RPEL1, APC, UNC13A, DENND3, TRMT6, SRSF10, NR2F2, ODF2, ADAMTSL4, SLC18A2, SMIM13, CCDC22, SEMA3F, MAP7D1, CDYL2, LMNB2, TIGD5,
SGCE, ZBTB37, LONRF3, RUNDC3A, ATCAY, ESF1, NRTN, WDR38, GABRE, ZNF570, FGR, LRRC75B, CSDE1, INS-IGF2, CADM1, AGK, TLCD3B, VHL, DOC2B, ENKD1, KDM1B, ZDHHC7, SYCE3, CUX2, TUBE1,
MTR, KIAA1586, RFK, ORMDL1, KRI1, SP1, TCTA, SAMD3, B3GAT2, ZDHHC4, BAMBI, MAGI2, RPS4X, RAI14, LTO1, PKP3, TMEM243, STK32C, TXNDC17, KIAA1217, DDB2, ELK1, TLNRD1, LTB4R2, YIPF4,
ADAM32, NEK10, TNNT1, AXDND1, PDIK1L, CDC20B, ZNF114, ANLN, KBTBD8, STXBP3, GCFC2, LAMP3, LIN7C, ENTPD5, ZNF43, SLC4A7, MAGEL2, NKAIN3, RASGRP1, ADM2, TJP1, ROMO1, MRPL16, MITF, LPIN2,
PHC3, TARBP1, SLC60A2, RSPH3, DHRSX, VWDE, DNAH12, LRTOMT, FAM9B, DKK2, SAMD13, DYNLRB1, UQCC3, TLX2, ADAMTSL5, NKX2-8, MBD5, FCSK, GAD1, NCOR1, SPTSSB, ATP7B, ANKUB1, TRHDE, TMEM63A,
ATP13A2, ARHGEF18, RAMP3, ZNF264, DYNLT2B, IL27RA, DRC5, ETFB, YIPF2, RYK, SKOR1, SLC25A25, MAGOH, FAT1, RASGRP3, CCDC7, PIP4P2, MRPL43, KNOP1, MANBA, PITPNC1, RNF152, ZNF449, NUDCD3, IRGQ,
PROC, DSC3, FOLH1, OPA3, ZBTB26, USP49, USP14, MRPS33, GLUL, TRAPPC12, CRELD2, CLIC4, ZDBF2, PHAX, RAB23, BANF1, ARHGEF7, YAE1, EIF4G1, TTC7A, BAIAP2, SRSF8, MRPS30, NFS1, CERS4,
GABPA, FOSB, GASK1A, PEX3, GABARAPL2, DPYSL5, PARP4, ZNF321P, SHISA8, COPG2, LAS1L, ATOH1, H2BC5, NEDD8-MDP1, PAK2, DNASE1, FAM171A2, ZNF10, ORAI1, PHYHIP, MSRB2, DIDO1, LZTS3, PDZK1IP1, FAT3,
PDCD7, MRPL10, PRDM1, EID2B, ASGR1, SLC35E4, SPESP1, ALDH9A1, ANKRD30A, RAB11FIP1, TRBV9, NKX3-2, RASSF6, KLK10, MYNN, THAP5, GSTA2, CMTR1, MPHOSPH8, ROR2, RTF2, EIF4E2, CIT, XPO5, LCORL,
SPECC1, MIMS2, EPS8L2, CLPX, TPCN2, NUDC, WSB1, HOXD8, USP51, SFR1, PMM2, DMPK, RBM26, RALGPS1, NCSTN, GREM1, STK17B, VLDLR, HHEX, C9, PHKA1, KIFAP3, POLRMT, ATP5IF1, STAC,
HIP1R, POU3F3, EZH1, TH, TCTN3, CTSC, USP13, USP7, TMA16, SETBP1, DENND5B, TTC3, LIN7B, GALE, SLC20A2, NDUFA10, CACYBP, UBAP2, ACAD10, MCM2, HDHD2, CCDC136, SLC2A1, NUDT16L1, GIPC1,
RSPRY1, GDI2, SLC6A12, MVK, ZNF804B, TCP11L1, GLDC, AMN1, UBE2F, SLX9, ABCD4, NOX4, NR2C2AP, DMRTA2, ZNF517, SS18L2, TRPM7, REPIN1, GDI1, ZNRF2, ATP2A3, TMSB10, LMBRD1, DEPDC1, C2CD2L,
CUX1, ZNF697, C14orf39, TRA2B, ELF3, ZSCAN32, ATP7A, MTSS1, NEIL2, MRPL39, C2orf68, CHRM1, STAU2, HPGD, SPATA2L, LCN2, ELOVL4, INTS4, HAPLN1, PLEKHO1, GNG14, DLG3, PPIP5K2, SLC6A20, CPNE8,
DNAJC25, LRRC71, MIR1915HG, SLC6A11, NPAS2, ATL1, CAST, ADAM23, RAD52, SLC25A17, VAMP1, SSU72, ICA1, ATRNL1, THAP1, SDC4, PABPC4L, GPAA1, TOR2A, CDH23, PMAIP1, REV3L, CREB3L4, NALF1, UNK,
IGLV1-36, SMOC2, NUCKS1, HACE1, MFSD6, TMEM161A, THAP4, RSPO1, ATP2A1, ESRP2, CDC40, FGFR4, CBX4, CAPN5, SFXN3, ARHGEF16, CRACR2B, ST3GAL1, FGF4, CHAF1B, RBMXL2, RTN1, TMEM64, VTI1B, SECTM1,
ABCA4, SYMPK, GPR135, CMTR2, TMSB15A, C1QC, PPP1R16A, RANBP3, CCDC8, MMAA, ZNF212, DENND6B, RAB15, PTPN4, ATPSCKMT, SMYD3, MIXL1, TMCO4, CDK5RAP3, KCNK13, EIF3B, LOXHD1, MTCL1, PBLD, GPR137C,
SMAGP, TTC9C, NUFIP1, WNT10A, RAE1, TMEM209, ARMC3, TUSC3, SCAMP3, GRAMD1B, IKZF1, NAPA, ACOT12, NDST1, NFE2L3, HAUS7, WDR70, ZNF384, SCAMP5, JMJD8, AMER1, CCDC83, FCHSD1, HIC2, BEND5,
MECOM, ANKRD50, RAB3D, DLEU1, BARHL2, PPAT, SULT4A1, SRPRA, ZNF528, BBS10, TTC38, ALDH5A1, APOBEC3F, DYRK1A, TNFAIP1, PNPLA3, GFOD2, ANXA2R, CASP10, CIC, ADPRS, OTOP2, TRIM35, MDFIC, SMIM43,
KCNQ4, TEX261, XYLB, SLC46A1, MST1, SCOC, LAGE3, IRX6, ROGDI, CMSS1, NIN, SLC35D2, VEGFA, GALT, USP8, CHRM4, GLRA3, RO60, TOMM20, GLUD1, PCBD2, ARMH1, FAM13B, NSDHL, GDF15,
CTDSP2, SUCLG2, STXBP5L, MAMSTR, SLC46A3, IZUMO4, SACK1G, MMRN2, MDK, ESPN, MRPL48, LGALS3, HECTD4, DENND2A, TRAV8-6, SLAIN1, EPN2, RFT1, LRRC4C, ULK3, KLLN, ZNF695, SLU7, RPL32, OSMR,
ERN1, AGBL5, SLC25A45, HK2, HASPIN, ANKRD44, GCA, SMCP, LMO1, USP40, RNASE1, CCM2L, WIPF2, OPLAH, NEMP1, ZNF335, SMIM12, SON, MBP, ZNF562, MICU3, WHAMM, TRIM59, S100A13, TBC1D22A,
EMX1, TUBA1C, RMDN2, RAB37, RCOR3, CDCA5, CALB2, PADI2, FAM228A, ZNF503, ANP32A, CNOT6, SYN3, DNPEP, SZT2, KIAA0040, GGT6, CYB5R2, SCGB3A1, HUNK, XRN1, CCR10, TTC17, ZBTB9, DNAAF19,
BNIP2, SULT1A1, PCDHB9, BRPF3, PDSS1, MSLNL, FMNL3, FAHD2A, H2BC15, MFHAS1, TNFRSF11A, AMH, GRPEL1, RANBP10, AMDHD1, TBC1D5, GTF2F2, RFX6, GNAL, SOX21, MRRF, PIGV, PLCD3, CCDC179, ZCCHC4,
USP44, CFAP263, FST, PLEKHF2, AKR1E2, BOLL, RWDD2A, BAHD1, DNAAF3, TMEM61, CYP4F22, FBLN7, BIVM-ERCC5, SKIC2, NPL, LURAP1, FOXO4, CHST15, KIAA1191, FAHD1, CKAP4, ADPRHL1, PHTF1, HMGN1, CRPPA,
IGFBP5, PDZD4, PRCP, CTSL, EGFR, EIF1AX, SHLD1, PITPNM2, HLA-A, NELL1, USP25, GPR148, GRK2, ENKUR, SIRT1, LRRC73, TEKT2, FAM20C, SLC35F6, GNL2, ZNF395, STMN2, DOK4, TSPAN10, SLC1A6,
HSD17B11, CALHM2, GNAQ, LAMC2, WWTR1, IL1R1, EIF1AD, ESR2, PPARA, GAB1, RSBN1, TRMO, CASP7, WDR5B, LHPP, BCS1L, ATP6V0A1, TRIM47, UBXN2A, EXOG, ENOX1, ENTPD6, SESN2, MAP2, PYCARD,
BRCC3, NCAPG2, CBX1, MXRA7, PRKCB, NUDT17, PTPRE, HDGFL3, FAM187A, CLU, CANX, MOAP1, SERINC5, FANCA, FYRD1, RPF2, DYNC1H1, ZDHHC20, AMMECR1, PPP4R1, ADSS2, HUWE1, PDE3A, ZDHHC8, NETO1,
PTPN18, PAX6, COX5A, MLYCD, CLINT1, CC2D2B, NR2C2, LPCAT1, TRAPPC2B, MEIG1, MORN5, ABHD5, WDR24, DZIP1L, RNF213, RHBDD2, ZNF331, ORC6, ERO1A, IGSF11, C1QTNF12, PPP4R3B, GSG1L, ZFP14, RASD1,
ILKAP, TNNC1, RPL7L1, DENR, EIF3H, RBX1, TRBV14, SLC10A3, DNAJC18, PRSS16, CAMKMT, C19orf53, APOB, DNAJC16, RPS15, SEC61B, RAB7A, LRRC75A, GZF1, CLYBL, SOCS3, SIDT1, ZWINT, IL12A, TAPBP,
HSPA12A, TMEM140, RNF8, NAGLU, MRPL36, FUCA1, GLI1, CMTM4, WNT1, GIMAP5, KIF2C, UBE2F-SCLY, SHISA9, PLAG1, SPTLC2, CSPG4, FZD8, CT45A1, C2orf15, MEF2D, ZBTB12, LY6K, DVL3, TMEM216, CENPN,
ELAVL4, MGAT1, BARD1, CELF2, ITGB2, PGGHG, BATF3, RGS2, SLC5A6, GHITM, RNASEH2A, CEMIP, CATSPERG, VDAC3, LGI1, IFT70B, MPND, VASP, B9D2, PRELID3B, TANC2, PODXL2, ZC3H7B, TCF25, MAMLD1,
CFAP410, LMAN2L, CA8, CFAP97, YIF1B, WHRN, GBX2, EPB41L2, MYCBPAP, ZSCAN26, POLN, NECAB3, CTSZ, THEM4, LOX, THBS4, XBP1, CEBPE, ANO6, FAIM, PLA2G4B, EXD2, ACOT2, DRD1, PEAR1,
REV1, IFT20, CLTA, CDKN2D, MYCN, ZNF445, TYR, DCAF12, CDYL, ATP2C1, MYBBP1A, MCAT, SUPT7L, DALRD3, LGR6, DEGS1, KLHL42, IMPDH1, TIMMDC1, NSFL1C, ALG12, JOSD2, PRKAA2, SCARB2, MOB3B,
TRBJ2-6, FOXI1, ST8SIA1, CPEB2, NAIF1, LATS1, GRHPR, CHLSN, ZNF746, ERLIN2, ZNF181, LMTK2, S100A14, CYP2A7, ADGRL3, CD55, ERF, DRC2, FYB2, BCL11B, HLCS, SLC22A11, OCRL, ADCY1, TMEM215,
FBXO8, ZNF654, SCRN1, UBE4B, AMER3, ZNF197, CTCFL, B4GALT5, TRAPPC6B, RBMS3, MPP1, SNORC, CORO7-PAM16, NAGS, RFPL2, CIRBP, ADAM12, SUSD5, TMEM35B, DISP2, FZD7, KCTD18, ZFP91, TP53, WDR62,
RASL12, USP11, WNT2B, EGFL8, IL12B, CSAD, NARS1, OTUB2, TBC1D4, GALNTL6, LIPE, TRAPPC9, GABRB3, MAPK8IP2, ZNF320, LGMN, PGCKA1, RASIP1, EEIG1, PPP1R7, SACK1A, ZNF496, SEPTIN2, FAM241A, ZNF451,
LMO7DN, ETFDH, BUB1B, FRAT1, KRTCAP2, MRPL23, SFRP4, GPT2, JPH4, P2RX6, L3MBTL1, ZNF7, MYCBP, YTHDF3, ZNF182, GLOD4, RPS3, RNF38, HACL2, PFKFB1, CR1L, ZBBX, KIAA1328, MFSD12, ING4,
TOMM20L, INTS6, ATAD3B, CPT2, LARS1, ZNF251, TENT5A, TOP1, LRRC58, BRCA1, IPPK, PIK3AP1, TRIT1, FBXO32, REC8, SSR4, MTURN, DSTN, PGM5, COMMD1, HDAC10, SLC75A1, GOLIM4, MED18, CFAP97D1,
SEMA4F, CISD3, GPR39, TFAM, ZNF652, DGKG, EDNRB, PDLIM1, NASP, HFE, FNIP2, CHID1, SORCS2, LTBP1, CSGALNACT1, RAB8A, FAM81A, RAP1GAP2, CTDSPL2, EGR4, CLCN4, NOP58, EXT2, DGAT2, ADAD2,
CSRP1, URI1, SCAPER, XRRA1, ZNF224, KCNV1, TMEM234, TBX10, EIF3F, ZNF839, PSEN2, MMP2, ORC3, SPATA4, ADARB1, MT2A, KNSTRN, ABCA3, HEMK2, ZNF470, TMEM237, NHP2, HILPDA, HBG2, FAM221B,
MIA2, OSBPL3, SPRYD3, GRTP1, DYRK2, UBR5, PSMD13, PCMT1, SAPCD2, USP22, ESYT3, SYT9, METTL24, HPS5, RPS14, COQ5, ANKRD63, LHX8, CDC42, ATP2B1, ZNF140, ARNT, ECD, MYH10, TIAM1,
CHST7, TRAPPC1, WDR3, GRB7, AP4M1, ROCK2, TBK1, EDRF1, PRKRIP1, ICE1, ITFG1, RMI2, MKNK1, CRTC2, MORN2, GBX1, PLSCR3, NRG1, ST3GAL4, SLC38A4, THAP10, ZNF622, CCDC9, FGF9, ZNF138,
PALD1, MIER2, NOS1AP, TRBJ2-7, MINDY1, CDKL2, KIF5A, USP35, MIS18A, BBS12, SH2D6, FAH, PTHLH, FNDC3A, USP24, CRHR2, KIF4A, PSMD3, DIS3L2, KPNA3, PCSK6, KAT5, CENPQ, CERS5, ZRANB2,
PDK2, RNF26, PIGW, LGALSL, PLEKHB2, QSOX2, ASNSD1, FGF20, LYNX1, TM9SF3, OGG1, KIAA1614, ZNF287, CREB3L1, NBPF26, SNRNP25, RPS17, AVL9, TMEM38B, SGTB, SPG21, FLVCR2, NDUFAF5, MAP1B, POMP,
CHMP4A, SLC18A3, PTK2B, LIAS, PRR5-ARHGAP8, MRPL49, CCS, PEX13, PIK3CA, HAGHL, FGF2, NPR1, HIF1A, RBM5, POLR1E, SPTY2D1, C1R, PNPLA6, TPT1, SRRM1, XKR5, VPS53, EMILIN2, MAP7D3, PHETA1,
TRIM37, FAM222A, BRI3, HDAC2, HS3ST1, MAGEB1, PIKFYVE, ARAF, ACTG1, PDHX, VPS37B, TAMM41, DUSP3, FOXJ3, ALAS1, SIGMAR1, DCAF7, SMAD9, MAML1, RGS9BP, MRPS27, ZBTB48, RBBP6, TRIP4, C5orf47,
DLX1, HACD4, TMEM101, ZNF711, ITM2A, SHH, CACHD1, HOXD12, RPS6KA4, DMAC2L, MAP4K3, HNRNPA2B1, UGP2, ENOX2, RAP2C, SPINT2, AGPAT3, NHLRC2, USP42, KCNB2, NOL12, RIN2, IRAK1BP1, IVD, GNAS,
EIF3K, TFAP4, KIF1A, MYO19, ATP4A, SPAG16, MOCS2, TMEFF2, PLCB2, SMKR1, TAF6, ACTR3B, THNSL1, ZNF83, FZD3, SEPTIN9, DOCK8, CCT5, ADAM33, HAS1, AP1M1, PSMA7, BRAF, CCDC47, SUGP1,
PPP1R3G, TBX1, PPP3CA, CFAP100, GSTZ1, SGSM2, PLCL2, EME2, MCIDAS, PIK3R3, GORASP1, PTBP3, FTSJ3, MRM1, ZNF709, STK32A, SH2D3C, SMC4, ME3, NTM, MFSD8, UFL1, HHATL, TOP3B, MCEE,
DNAJC7, KIAA1958, BEST1, HMCN1, OR4N5, FICD, POLR3G, FHIT, MDN1, NANOS1, GLO1, ZSCAN29, RNF138, PRKCZ, LBR, ADCK2, SPTSSA, ARIH2OS, MPP2, RPS29, BLOC1S5, RRAGC, ELAC2, TCEA1, ANGEL1,
ANO2, PSME3IP1, RFC4, TMEM106C, PHLDA1, CPM, SDK2, OXT, SHROOM1, GDAP2, PELI3, IGLV3-27, PTPN23, MVB12A, FMR1, HINT1, NSUN4, BEAN1, SUN3, RTCB, KANSL1, NKX6-3, CHP2, AMIGO1, GFM1,
DMTF1, PLEKHG3, AP2A2, LRRC43, NALCN, PHLDA2, PLPPR3, COL1A1, CRMP1, GAS6, STARD9, HSPA9, NDE1, NEUROG1, AEBP1, ANKRD37, ZNF766, COA1, GJB3, GTF2IRD1, DIS3, TTC12, MEAF6, NEFH, ACTR8,
FAM13A, CD24, FEM1C, MAPK8IP1, MOGAT3, TESK1, ZNF324, ZNHIT6, SERP1, VGF, MYO10, KLRC4-KLRK1, RAB3GAP2, MYBL2, PRADC1, ARMC10, ANKRD20A3P, MYOM1, KRT8, SLC25A51, BLM, RASEF, CEP70, ZNF544, CDC16,
B4GALT3, ETV5, ZHX3, SLC35B2, PPME1, GMFG, MYCBP2, RBM14, PIM2, C17orf113, CIDEB, VAMP2, SFTPA1, TRAV12-1, MCRS1, PLEKHG4B, CCDC88A, SMARCD3, ZNF700, FOXC1, ZMAT3, C15orf40, CHRNA3, SURF4, NES,
RELB, BRMS1L, YPEL3, GATC, MRPL47, RBPMS2, KIAA1671, FKBP9, POLR2F, RINT1, MUCL1, B3GAT3, GDE1, UNC13B, RAC1, SMURF1, PPP6R1, DNAJB14, PAFAH1B1, CPEB1, NXNL2, ARTN, GNL1, TRADD, GPS2,
FBLL1, CCDC85C, TEAD2, DNAJB5, TPPP, MUC1, MAP1A, TDP1, C11orf97, PIK3R2, ARHGAP5, USP27X, ELOF1, IFITM2, DPP10, LIG3, ZNF236, COLEC12, ATXN2L, TRBV20-1, CALR, ASIC1, TPBGL, KCNK7, ANP32E,
ZNF687, HNRNPD, NUSAP1, DDX51, FANCL, RPS6KA3, NARF, CORO7, RSRC1, DNAJC1, NHLRC3, PEG10, PTOV1, STK3, CABP1, METTL4, HSPA4, PAPLN, ABCC8, MTAP, DMD, SOX1, TNR, LYSMD4, MRPS6,
MOB3C, PCDHAC1, CA13, MMP23B, PCDH7, C2orf72, GTF2E1, ANKRD54, FANCC, RIOK2, NDUFC2, KIDINS220, CD302, PRICKLE1, PTBP1, CHODL, NOD2, KCNT1, SPAST, MAP3K1, CHSY1, VEZT, CD58, PCDHB8, CANT1,
IGF1R, PAXIP1, GNB3, ALOXE3, ADAMTS6, PRICKLE2, ABL2, CEP104, COMMD3-BMI1, BORA, ALKBH2, TRIM56, FBXL14, OSBPL1A, KCNJ10, POU2F1, YWHAH, DNAJC3, LRRC24, SNAI3, PTGS2, NSUN7, PNO1, TTI1, SUN1,
ITGA9, SLC25A22, ADORA2B, TRIM58, HLX, SMAP1, TTC7B, JAK1, ARLN, RAB22A, STRADB, ZNF808, NAV3, TMEM123, GAPVD1, TCAF2C, CPSF7, MADD, ZMIZ1, DUSP7, MRPL15, TLCD4, EIF4A2, SLC39A9, ZNF444,
TBX21, GFRA3, PRDM12, VMA22, AIDA, FGF13, MEF2C, AP2S1, PPP1R14C, METTL18, ADSL, CCDC3, G2E3, KLHL32, NPY1R, CINP, RHBDL1, PGAP3, METAP1, PLAUR, SNAPIN, LEPROTL1, PIGU, IFI6, ONECUT2,
AIFM3, STK16, LEMD3, CNGA1, SOCS2, CENPX, UVRAG, ALOX12, TTF1, TANC1, HDGF, RUNDC3B, SMC3, GLIS2, EHBP1L1, MYL6, PTX4, CDH7, GSTO2, HMX3, MICB, CENPW, SNF8, SPINK2, PDLIM2,
LIMK2, YLPM1, SGPL1, COP1, HES4, PTPRG, ALG10B, GLYATL2, HOPX, PREX2, B2M, TYMP, GLTPD2, CEACAM7, ABHD12, KDSR, IL4I1, LRRC37A3, PAPSS2, SET, MELK, HHIP, PARP16, CCDC196, CNNM3,
AJAP1, ITGB1BP1, PAGR1, MCUB, RNF115, DDA1, MANBAL, MRPS15, DNER, EXD3, NRSN2, ATP8B4, PSMD1, ZNF521, TNNI2, CLIC5, ZNF260, TEF, RPP38, TASOR2, SPRY2, TAMALIN, CYB5D1, CTPS2, PPP2R2D,
ANO4, CBFB, RAP2A, UBASH3B, ATG16L1, HMGCS1, TAS2R38, RIC3, CCDC60, TNPO2, RNF4, EPM2A, PNPLA8, ANKHD1, CTU2, TMEM74, PIGP, KLF15, ABCC1, ATP5MF, ATP6V0A2, TMIE, SDHC, OLFML2B, CRY1,
ADCY9, ADNP, CHD3, TUNAR, COL2A1, ICMT, KLHL3, DNASE1L3, CHRAC1, LYSMD2, MCM4, PSMD10, SNX8, RHEBL1, CYC1, HSP90AA1, CHAC1, PRPS2, COL6A1, DCDC2C, SRP54, ST8SIA4, RCAN1, GSKIP, FKBP14,
ACTL10, MAK, RASGEF1C, NGDN, NUBP1, PALM2AKAP2, CACNA2D3, PSRC1, EXOSC9, TECR, TIGIT, CNST, PFKFB3, UMPS, F11R, B4GALT4, KIF16B, PYGO1, ZNF619, YPEL5, ARHGEF39, SCAP, MSANTD4, MAP3K10, CIB2,
IBA57, TMEM121B, FNBP1, CDH22, ZNF628, TFRC, NT5C3B, GLRB, OGDH, SHBG, TMEM245, MACF1, MRPS34, UGT1A5, RAPGEF3, DTD2, CRYGN, SELENOW, BSND, CCDC171, LAMP1, IRF5, CATIP, TTLL7, ARID5B,
ZNF688, ZNF177, SPATA2, MARCHF7, PHIP, MBD6, AKAP5, CTNNA1, POLR2L, PDE3B, CHST13, ZNF689, GINS2, SSRP1, RHOA, DDIAS, FAM131C, EIF2S3, POLE3, FDX2, COPS3, UBA3, CNKSR3, ZYG11A, CABP4,
TPTE, CDK6, INSYN2A, TAGLN2, LHX4, HNRNPLL, RPL26L1, PNRC2, DNAH8, COASY, MYBPC2, SLC38A10, INF2, HAUS1, GPS1, ARF5, RC3H2, EXOSC5, CLN5, KDM4B, SLC38A5, FAM120C, CDKN2AIP, C6orf62, COPE,
TMEM132C, PIK3C2G, RFNG, CCL27, TNFRSF10C, FBXL18, ADCY4, COPG1, EID2, RNF151, PIEZO2, ATP9A, KCTD8, STOX2, GPATCH11, TECPR1, PKIG, TRPV2, CALCOCO1, ABCD1, BAP18, SPSB3, ADAMTS16, POPDC3, ZNF558,
PRAME, CCNI2, ACSL6, GFRA2, ZC3H12A, WIPI1, C2CD4B, ZFP69, COG6, SGCD, NEURL1, CASK, SMARCC2, CDHR2, HGFAC, CCT6B, WNT9B, PYCR1, SERINC3, CMTM6, FBL, BEND4, WDR54, EML2, INTS14,
PRKCSH, SEMA7A, GPATCH2, TOMM5, CDC42EP3, TFPI2, STRADA, AGPAT1, TLR6, EIF4A1, ZBED5, TAF2, EFCAB12, ACVR1, COX6A2, OS9, DNAL4, TMEM11, XRCC3, ARK2N, TCF7, SPATA6L, CEP131, H3-4, SRSF3,
MVB12B, SIAH2, RNASEH2C, MMP16, KRT7, TRIM65, TMEM164, PGGT1B, XKR6, PPARG, PHC1, KNTC1, ARRDC4, AKR1A1, CCDC40, GNAZ, DNAI3, KCTD13, NPAS1, NKAIN1, ZNF554, XPA, STYXL1, NPAT, NPTX2,
WDR91, TMEM108, GPD2, PABPC5, CCNC, ZNF536, ZGRF1, UBE2V1, MDM4, SMS, STIM2, ATG5, KCNJ12, HTT, NUP160, PFN3, CHMP3, DENND1A, CDKN3, LOC730098, GRIA3, ZNRD2, TTC9, MRPL50, SPCS1,
RB1CC1, SLK, AHSA1, ABHD12B, GBA2, SLC22A17, TTC39B, NIBAN1, EEF2KMT, LSM5, CARMIL1, C12orf42, SNN, CALCR, KIF22, ERH, ARSG, DAO, EIF4EBP1, SMG1, TRBV7-9, ARX, RAB38, CEP152, MATCAP1,
SBNO1, PTPRB, RITA1, MCOLN3, NOC4L, RAB42, LEMD1, PDE7B, PLSCR4, CDC42SE2, SLC35F1, TMEM109, CENATAC, BUB3, PUDP, CRIP1, NSMCE2, PCDHA5, EPG5, SFI1, NOX5, PEX2, PRKG2, TMEM150C, YWHAG,
SENP5, SPHKAP, FAM24B, MRPL42, WASL, FURIN, SMPD2, PSMC4, RRAD, TMEM54, SELENON, FNDC4, LRRC3C, ERFL, COMTD1, ZNF600, LEP, LYPLA2, KCTD12, VRTN, DMTN, C1orf50, CACNA1G, LCOR, MRPS7,
KLRG1, CARS2, BCR, ADPGK, KALRN, SAMD5, DEFB123, JMY, C1QL2, TRNAU1AP, ASZ1, LIPT1, SOX7, HOOK1, TEDC1, TMBIM1, TP53I3, CD59, FER, UBXN2B, SSBP3, BRI3BP, CALM3, RNASE8, PHKA2,
STX12, LEFTY2, PLCH2, GINS3, TYSND1, FIMP1, GSTO1, ARHGAP17, WDR48, SLC44A3, GARNL3, SEL1L3, LEF1, ARPC1B, LBP, ATP11A, ERCC8, IQGAP3, ARHGAP36, HOXD13, CCDC137, PPP1R12B, STK26, RASL10B, CPEB3,
HACD1, TSPOAP1, CGREF1, CNNM1, BCL7A, HTATSF1, SMIM29, NUTF2, RRAGB, SLC29A4, TLL2, RPAP2, ISLR2, TBC1D22B, RAB34, RNF11, PHKG1, PPP2CB, IGLJ1, MICU2, RUNX1T1, FOXO3, TRMT44, CSF3, ZBTB5,
SLC27A5, ANXA6, B4GALT7, ARC, SRBD1, IL20RA, DCUN1D1, YIPF6, ADSS1, SMURF2, MROH1, GATA2, NEURL1B, HERC3, ITGA7, KIF18A, PNKD, MAP3K15, TRIP13, PLK4, UAP1L1, ERGIC1, EFNA4, PPP1R14A, MRPS10,
ST3GAL5, PTPRO, VPS16, TPD52L1, C10orf67, PRDM4, CLDN3, MDH1, HELQ, ANKEF1, CRABP1, ANO5, NEURL3, POP1, GDF1, SLC40A1, ACSL3, RNF10, KAT6B, GRIN2C, XYLT2, POM121C, TRAPPC5, FRMD6, KCNJ2,
PLPP3, DERL1, FAM237B, TRAPPC3, ALDH1B1, TEX10, ATP5PD, CSNK1A1, CDIP1, BHLHE23, ABCG4, SFXN5, COA5, TRABD2A, SLC34A2, IGFL4, SRM, HELZ2, PRUNE1, KRAS, ZBTB42, ACAT1, SLC6A15, CDK18, MRPL13,
CNN2, SLC12A5, HNRNPH3, TUBB4A, CISD1, TMEM256-PLSCR3, CTNNA3, AKR1B1, HECTD1, ZNF586, PRDX1, PTPN2, MROH8, TBC1D10C, EFHB, ZNF436, LTV1, CEBPA, UBE3D, ZNF664, ANKRD36C, C4orf36, COX17, CUL2, HSPA13,
TIGD2, NDUFC1, IARS1, SMIM1, MXD3, PDE8B, PARD3B, RNF123, TSNARE1, HES1, SLC25A5, FAM3B, ACOX2, RIF1, OLA1, C5orf63, NRL, PRDX5, PSG8, QTMAN, ZNF232, NOL3, ZCCHC24, SATB1, PSMB5,
TBC1D2B, ZBP1, RAD51, TMEM117, ELAPOR1, PROX1, UNC5C, CSRNP2, MAX, OCC1, DNTTIP2, TRIM41, GPKOW, HYOU1, SH2B2, DBNDD2, GDF6, GCLM, ZNF653, TLE2, EXOSC3, SF3B4, SLCO4A1, USPL1, MEGF10,
AGO4, OOEP, GFPT1, KRTAP5-5, CPT1C, TBCD, DNAAF10, ZDHHC23, FBXO10, FGF22, TEDC2, RARS2, CCDC142, RAB6B, PBX2, PIR, C11orf98, NEK6, WIPF1, IDI1, TSC22D4, SCD5, SCMH1, ATF1, EEF1A1,
ARHGEF6, MAPK8IP3, COXFA4, ZNF329, PTPN6, PTGR3, GDPD2, SBDS, AAGAB, HP1BP3, NRG4, FDXR, RSRP1, TMEM179B, TRIB3, RNMT, FAM204A, TARBP2, FAIM2, RRP36, SLC9A7, NFASC, CA14, STEAP1, MZT2B,
BOP1, BHLHE40, SLC1A4, YWHAZ, FTL, ETV4, PDE1B, OPHN1, TMEM191B, PRR5L, HIVEP3, ZNRF3, ATR, ETV2, MINAR1, PGLS, PLIN2, YPEL1, CUEDC2, DCLK1, CREBL2, SNX5, RRAS, DSC2, ZNF703,
TRIM52, NUDT21, NPIPB2, CADM4, INTS13, RBM15B, KLF13, MAFF, HCFC2, TSPO, SPPL2B, IZUMO2, KY, ANKRD11, CKB, PPL, DHX35, DDX42, FAM111A, WDR73, PYGL, HSP90AB1, CAV1, POMK, GOLM2,
ARIH1, MAST1, ST7L, DONSON, SCNN1D, KCNAB1, CLCN6, PFN2, MID1, CXXC5, SNX22, SPIN4, CITED1, FAM161A, CSNK1D, PMF1, PURA, CSRP2, ZNF623, CNR1, PSME2, ATP5F1D, ABTB1, CHST3, CYP2S1,
CFL2, DENND4A, IMPACT, ILRUN, HNRNPDL, NAPB, TIAL1, UBE2Q2, FOXP4, MASTL, UTP3, MRAS, LIME1, DDX21, MAMDC4, LUC7L3, SEL1L, SCARB1, MCAM, PSORS1C1, CXCL16, DRC7, UBA52, HEXIM1, TPPP3,
LRP10, DPF1, MON2, RPS5, CBR1, TCN1, ODAD3, OGT, TES, MAN1C1, VWA7, IFI27L1, EPC1, NLGN3, AMBRA1, PDGFD, NRBP2, SEZ6L2
